microRNA set: Regulation of RUNX3 expression and activity
Species: Homo sapiens
Database: miEAA, miRPathDB Reactome mature

microRNAs (18):
- hsa-miR-208b-3p
- hsa-miR-653-5p
- hsa-miR-324-5p
- hsa-miR-3117-5p
- hsa-miR-200c-5p
- hsa-miR-550a-3p
- hsa-miR-208a-3p
- hsa-miR-4295
- hsa-miR-488-3p
- hsa-miR-92a-3p
- hsa-miR-615-3p
- hsa-miR-651-3p
- hsa-miR-130a-3p
- hsa-miR-331-3p
- hsa-miR-301a-3p
- hsa-miR-130b-3p
- hsa-miR-574-3p
- hsa-miR-186-5p
